GO term: protein O-linked glycosylation via fucose
Species: Arabidopsis thaliana
Database: Gene Ontology annotations
Description: A glycoprotein biosynthetic process starting with the covalent linkage of a fucose via an alpha-glycosidic bond to the oxygen atom of a serine or threonine side chain in a protein, which can be further elongated with the sequential addition of sugar units resulting in the formation of a protein O-linked glycan. This modification typically occurs within specific motifs, such as EGF-like or thrombospondin type-1 repeats.
Identifier: GO:0036066
Parent terms: is a protein O-linked glycosylation
Aspect: biological process
Evidence codes: IBA biological aspect of ancestor; IDA direct assay; IEA electronic annotation; IMP mutant phenotype

Genes annotated directly (5):
- AT1G17270 (O-fucosyltransferase family protein): involved in, IEA
- AT1G53770 (O-fucosyltransferase family protein): involved in, IEA
- AT4G32272 (Nucleotide/sugar transporter family protein): acts upstream of or within, IMP PMID:30224661
- AT5G50420 (O-fucosyltransferase family protein): involved in, IEA
- SPY (Tetratricopeptide repeat (TPR)-like superfamily protein): involved in, IDA PMID:28244988; IBA
